Phenotype: increased mitotic index
Species: Mus musculus
Database: Mouse Genome Informatics, Mammalian Phenotype annotations of single-gene genotypes
Description: increased number of cells in G2/M phase
Identifier: MP:0004760
Parent terms: is a abnormal mitosis

Genes whose perturbation gives this phenotype (13):
- Aurka (aurora kinase A): Aurka<tm1.2Tvd>/Aurka<tm1.2Tvd> PMID:19075002
- B4galt1 (UDP-Gal:betaGlcNAc beta 1,4- galactosyltransferase, polypeptide 1): B4galt1<tm1Yiw>/B4galt1<tm1Yiw> PMID:12714507
- Ccp110 (centriolar coiled coil protein 110): Ccp110<tm1.2Asw>/Ccp110<tm1.2Asw> PMID:26965371
- Ednrb (endothelin receptor type B): Ednrb<s-36Pub>/Ednrb<s-36Pub> PMID:17693063
- Gcn1 (GCN1 activator of EIF2AK4): Gcn1<em2Itohk>/Gcn1<em2Itohk> PMID:32324833
- Hnrnpa3 (heterogeneous nuclear ribonucleoprotein A3): Hnrnpa3<em1Ionsz>/Hnrnpa3<em1Ionsz> PMID:32321712
- Kat8 (K(lysine) acetyltransferase 8): Kat8<tm1.1Avo>/Kat8<tm1.1Avo> PMID:18541669
- Mad2l1bp (MAD2L1 binding protein): Mad2l1bp<tm1.2Itl>/Mad2l1bp<tm1.2Itl> PMID:27374329
- Mre11a (MRE11A homolog A, double strand break repair nuclease): Mre11a<tm1.1Rchd>/Mre11a<tm1.1Rchd> PMID:21826105
- Nusap1 (nucleolar and spindle associated protein 1): Nusap1<tm1.1Gcm>/Nusap1<tm1.1Gcm> PMID:20807801
- Os (oligosyndactylism): Os/Os PMID:797312
- Pax3 (paired box 3): Pax3<Sp>/Pax3<Sp>
- Sirt1 (sirtuin 1): Sirt1<tm1.1Cxd>/Sirt1<tm1.1Cxd> PMID:18835033
